Organism: Homo sapiens
Source: CellMarker 2.0
Tissue: Colorectum
Condition: normal

Marker genes (2):
- COL1: review (PMID 30734283)
- POSTN (periostin): review (PMID 30734283)

Cell type: Fibroblast, Colorectum
Cell Ontology: CL:0000057
Papers: In search of definitions: Cancer‐associated fibroblasts and their markers. International journal of cancer 2019 (PMID 30734283)
